# platelet dense granule organization

Organism: Homo sapiens
Source: Harmonizome dataset GO Biological Process Annotations 2025
Set type: biological process
Association: gene-biological process associations from curated gene annotations
Measurement: association by literature curation

A process that is carried out at the cellular level which results in the assembly, arrangement of constituent parts, or disassembly of a platelet dense granule. A platelet dense granule is an electron-dense granule occurring in blood platelets that stores and secretes adenosine nucleotides and serotonin. They contain a highly condensed core consisting of serotonin, histamine, calcium, magnesium, ATP, ADP, pyrophosphate and membrane lysosomal proteins. (Gene Ontology, GO_0060155)

Genes (24):
- ABCA1 (ATP binding cassette subfamily A member 1)
- AP1B1 (adaptor related protein complex 1 subunit beta 1)
- AP1G1 (adaptor related protein complex 1 subunit gamma 1)
- AP1M1 (adaptor related protein complex 1 subunit mu 1)
- AP1S1 (adaptor related protein complex 1 subunit sigma 1)
- AP1S2 (adaptor related protein complex 1 subunit sigma 2)
- AP1S3 (adaptor related protein complex 1 subunit sigma 3)
- AP3B1 (adaptor related protein complex 3 subunit beta 1)
- AP3D1 (adaptor related protein complex 3 subunit delta 1)
- AP3M1 (adaptor related protein complex 3 subunit mu 1)
- AP3S1 (adaptor related protein complex 3 subunit sigma 1)
- AP3S2 (adaptor related protein complex 3 subunit sigma 2)
- BLOC1S1 (biogenesis of lysosomal organelles complex 1 subunit 1)
- BLOC1S2 (biogenesis of lysosomal organelles complex 1 subunit 2)
- BLOC1S3 (biogenesis of lysosomal organelles complex 1 subunit 3)
- DTNBP1 (dystrobrevin binding protein 1)
- F2R (coagulation factor II thrombin receptor)
- F2RL3 (F2R like thrombin or trypsin receptor 3)
- HPS1 (HPS1 biogenesis of lysosomal organelles complex 3 subunit 1)
- HPS3 (HPS3 biogenesis of lysosomal organelles complex 2 subunit 1)
- HPS4 (HPS4 biogenesis of lysosomal organelles complex 3 subunit 2)
- HPS5 (HPS5 biogenesis of lysosomal organelles complex 2 subunit 2)
- HPS6 (HPS6 biogenesis of lysosomal organelles complex 2 subunit 3)
- SLC35D3 (solute carrier family 35 member D3)

Link: http://amigo.geneontology.org/amigo/term/GO:0060155
